Organism: Homo sapiens
Source: Enrichr library CellMarker 2024
Set type: marker genes of a cell type
Resource: http://bio-bigdata.hrbmu.edu.cn/CellMarker/

Genes (97):
- IGF1R (insulin like growth factor 1 receptor)
- TMEM204 (transmembrane protein 204)
- PLEKHB1 (pleckstrin homology domain containing B1)
- RACK1 (receptor for activated C kinase 1)
- CD8A (CD8 subunit alpha)
- PIK3IP1 (phosphoinositide-3-kinase interacting protein 1)
- WDR43 (WD repeat domain 43)
- VIPR1 (vasoactive intestinal peptide receptor 1)
- ITFG2 (integrin alpha FG-GAP repeat containing 2)
- SH3YL1 (SH3 and SYLF domain containing 1)
- STMN3 (stathmin 3)
- CD55 (CD55 molecule (Cromer blood group))
- BRD8 (bromodomain containing 8)
- TRMT1 (tRNA methyltransferase 1)
- S100A4 (S100 calcium binding protein A4)
- PDE3B (phosphodiesterase 3B)
- SELL (selectin L)
- NPM3 (nucleophosmin/nucleoplasmin 3)
- RPS8 (ribosomal protein S8)
- SPINT2 (serine peptidase inhibitor, Kunitz type 2)
- NDFIP1 (Nedd4 family interacting protein 1)
- CD8B (CD8 subunit beta)
- GPR155 (G protein-coupled receptor 155)
- NELL2 (neural EGFL like 2)
- GIMAP2 (GTPase, IMAP family member 2)
- TXK (TXK tyrosine kinase)
- NPAT (nuclear protein, coactivator of histone transcription)
- CAMK4 (calcium/calmodulin dependent protein kinase IV)
- R3HDM4 (R3H domain containing 4)
- RCAN3 (regulator of calcineurin 3)
- LRRC75A (leucine rich repeat containing 75A)
- RASGRP2 (RAS guanyl releasing protein 2)
- MLXIP (MLX interacting protein)
- EPHX2 (epoxide hydrolase 2)
- RIC3 (RIC3 acetylcholine receptor chaperone)
- CCR7 (C-C motif chemokine receptor 7)
- TRABD2A (TraB domain containing 2A)
- CRTC1 (CREB regulated transcription coactivator 1)
- BEX4 (brain expressed X-linked 4)
- LDHB (lactate dehydrogenase B)
- EEF2 (eukaryotic translation elongation factor 2)
- LMO7 (LIM domain 7)
- EEIG1 (estrogen-induced osteoclastogenesis regulator 1)
- TPCN1 (two pore segment channel 1)
- BACH2 (BACH transcriptional regulator 2)
- TIRAP (TIR domain containing adaptor protein)
- EIF3E (eukaryotic translation initiation factor 3 subunit E)
- EIF3L (eukaryotic translation initiation factor 3 subunit L)
- RNF4 (ring finger protein 4)
- GPR183 (G protein-coupled receptor 183)
- CEP68 (centrosomal protein 68)
- FOXP1 (forkhead box P1)
- FAM117B (family with sequence similarity 117 member B)
- ACTN1 (actinin alpha 1)
- NT5E (5'-nucleotidase ecto)
- ZNF101 (zinc finger protein 101)
- THAP7 (THAP domain containing 7)
- UBQLN2 (ubiquilin 2)
- NPM1 (nucleophosmin 1)
- CD248 (CD248 molecule)
- LDLRAP1 (low density lipoprotein receptor adaptor protein 1)
- ATM (ATM serine/threonine kinase)
- ARHGAP45 (Rho GTPase activating protein 45)
- APEX1 (apurinic/apyrimidinic endodeoxyribonuclease 1)
- GCSAM (germinal center associated signaling and motility)
- APBA2 (amyloid beta precursor protein binding family A member 2)
- PSIP1 (PC4 and SRSF1 interacting protein 1)
- FKBP5 (FKBP prolyl isomerase 5)
- CD3E (CD3 epsilon subunit of T-cell receptor complex)
- ARHGEF18 (Rho/Rac guanine nucleotide exchange factor 18)
- SCML4 (Scm polycomb group protein like 4)
- NOG (noggin)
- COQ8A (coenzyme Q8A)
- TMEM63A (transmembrane protein 63A)
- MYC (MYC proto-oncogene, bHLH transcription factor)
- LEF1 (lymphoid enhancer binding factor 1)
- THEM4 (thioesterase superfamily member 4)
- PASK (PAS domain containing serine/threonine kinase)
- SGSM3 (small G protein signaling modulator 3)
- SNED1 (sushi, nidogen and EGF like domains 1)
- DGKA (diacylglycerol kinase alpha)
- LRRN3 (leucine rich repeat neuronal 3)
- AIF1 (allograft inflammatory factor 1)
- CA6 (carbonic anhydrase 6)
- ARMH1 (armadillo like helical domain containing 1)
- TOMM7 (translocase of outer mitochondrial membrane 7)
- NOSIP (nitric oxide synthase interacting protein)
- TNFSF8 (TNF superfamily member 8)
- SINHCAF (SIN3-HDAC complex associated factor)
- EXOSC8 (exosome component 8)
- CD3D (CD3 delta subunit of T-cell receptor complex)
- PDK1 (pyruvate dehydrogenase kinase 1)
- NOP53 (NOP53 ribosome biogenesis factor)
- SERINC5 (serine incorporator 5)
- OXNAD1 (oxidoreductase NAD binding domain containing 1)
- SPTBN1 (spectrin beta, non-erythrocytic 1)
- TCF7 (transcription factor 7)

Set: Naive CD8+ T Cell Peripheral Blood Human
